GO term: white fat cell proliferation
Species: Homo sapiens
Database: Gene Ontology annotations
Description: The multiplication or reproduction of white fat cells by cell division, resulting in the expansion of their population.
Identifier: GO:0070343
Synonyms: white adipocyte proliferation; white adipose cell proliferation
Parent terms: is a fat cell proliferation
Aspect: biological process
Evidence codes: ISS sequence or structural similarity

Genes annotated directly (3):
- CEBPA (CCAAT enhancer binding protein alpha): involved in, ISS PMID:36228616
- FABP4 (fatty acid binding protein 4): involved in, ISS PMID:12077340
- SLC2A4 (solute carrier family 2 member 4): involved in, ISS PMID:36228616
